# Lymphoma_Ghobrial05_13genes

Organism: Homo sapiens
Source: GeneSigDB
Tissue: Lymphoma
Study organism: Human
Platform: Custom cDNA Array
Source paper: PMID 15650054, Table21

Table 2. Higher than 2-fold change in at least 66% of the 6 MCL patients CHC1 indicates chromosome condensation 1; SCYE1  small inducible cytokine subfamily E  member 1 (endothelial monocyte-activating); PPP1  protein phosphatase 1  regulatory (inhibitor) subunit 2R2; AKAP1  A kinase (PRKA) anchor protein 1; CHD3  chromodomain helicase DNA binding protein 3; ATP  adenosine triphosphate; PPP5C  protein phosphatase 5  catalytic subunit; CASP7  caspase-7  apoptosis-related cysteine protease; HSPE1  heat shock 10-kDa protein 1 (chaperonin 10); MDM2  Mdm2  transformed 3T3 cell double minute 2  p53 binding protein (mouse); HSPCA  heat shock 90-kDa protein 1; SH2B  Src homology 2B; CRIK  citron (rho-interacting  serine/threonine kinase 21); PER2  period homolog 2; and VEGF  vascular endothelial growth factor.

Genes (8):
CASP7 CHD3 CIT HSPE1 MDM2 PER2 PPP1R2 PPP5C
